PMC9263421-mmc2.xlsx-Table S7 P4 MCD up-Unnamed 2
Homo sapiens, Enrichr library Rummagene signatures

Study: PMC9263421
Set type: gene sets mined from supplementary tables of open-access papers
Resource: https://rummagene.com/

Labelled up (33):
- APOA1 (apolipoprotein A1)
- BCL2 (BCL2 apoptosis regulator)
- C6 (complement C6)
- CAMK2A (calcium/calmodulin dependent protein kinase II alpha)
- CAMK2B (calcium/calmodulin dependent protein kinase II beta)
- CAMK2D (calcium/calmodulin dependent protein kinase II delta)
- CD33 (CD33 molecule)
- CD40LG (CD40 ligand)
- CHST5 (carbohydrate sulfotransferase 5)
- CHST6 (carbohydrate sulfotransferase 6)
- FGF16 (fibroblast growth factor 16)
- GAPDH (glyceraldehyde-3-phosphate dehydrogenase)
- HK2 (hexokinase 2)
- HSD17B10 (hydroxysteroid 17-beta dehydrogenase 10)
- HSP90AB1 (heat shock protein 90 alpha family class B member 1)
- HSP90AB3P (heat shock protein 90 alpha family class B member 3, pseudogene)
- KYNU (kynureninase)
- LRP1B (LDL receptor related protein 1B)
- MDH1 (malate dehydrogenase 1)
- METAP2 (methionyl aminopeptidase 2)
- NMT1 (N-myristoyltransferase 1)
- PCSK7 (proprotein convertase subtilisin/kexin type 7)
- PF4 (platelet factor 4)
- PF4V1 (platelet factor 4 variant 1)
- PKM (pyruvate kinase M1/2)
- PLA2G7 (phospholipase A2 group VII)
- SBDS (SBDS ribosome maturation factor)
- SERPINE2 (serpin family E member 2)
- SH2D1A (SH2 domain containing 1A)
- SHBG (sex hormone binding globulin)
- SIGLEC6 (sialic acid binding Ig like lectin 6)
- STAT1 (signal transducer and activator of transcription 1)
- STAT3 (signal transducer and activator of transcription 3)
